Compounds and their targets, Probes & Drugs
Organism: Homo sapiens

AMTOLMETIN GUACIL: PTGS1 (modulator); PTGS2 (modulator)
PRIMARY ALCOHOL METABOLITE OF CELECOXIB: PTGS2 (biochemical pActivity 4.03); PTGS1 (biochemical pActivity 5.15)
PALLIDOL: PTGS2 (biochemical pActivity 4.1); PTGS1 (biochemical pActivity 4.3)
Licarin A: PTGS2 (biochemical pActivity 4.18)
PD179755: PTGS2 (biochemical pActivity 4.21); PTGS1 (biochemical pActivity 6.34)
(-)-LICARIN B: PTGS2 (biochemical pActivity 4.28)
NCX 4215: PTGS2 (biochemical pActivity 4.35); PTGS1 (biochemical pActivity 4.19)
PD186861: PTGS2 (biochemical pActivity 4.43); PTGS1 (biochemical pActivity 6.39)
PD062461: PTGS2 (biochemical pActivity 4.46)
Licarin A: PTGS2 (biochemical pActivity 4.49); NANA (biochemical pActivity 5.06)
NEPODIN: PTGS2 (biochemical pActivity 4.49); PTGS1 (biochemical pActivity 4.56)
PD158077: PTGS2 (biochemical pActivity 4.63)
Myricoside: PTGS2 (biochemical pActivity 4.67)
EUGENIN: PTGS2 (biochemical pActivity 4.7); PTGS1 (biochemical pActivity 4.75)
PD181942: PTGS2 (biochemical pActivity 4.7); PTGS1 (biochemical pActivity 7.52)
LASSBio-1135: PTGS2 (biochemical pActivity 4.73)
PD216796: PTGS2 (biochemical pActivity 4.75)
Etoricoxib N1'-oxide: PTGS2 (biochemical pActivity 4.75)
OCOPHYLLALS A: PTGS2 (biochemical pActivity 4.78)
LZWL02003: PTGS2 (biochemical pActivity 4.78); PTGS1 (biochemical pActivity 5.38)
PD181545: PTGS2 (biochemical pActivity 4.83)
FLUORO LOXOPROFEN: PTGS2 (biochemical pActivity 4.84); PTGS1 (biochemical pActivity 4.62)
PD186859: PTGS2 (biochemical pActivity 4.85); PTGS1 (biochemical pActivity 5.27)
PD243323: PTGS2 (biochemical pActivity 4.89)
OCOPHYLLALS B: PTGS2 (biochemical pActivity 4.9)
PD218736: PTGS2 (biochemical pActivity 4.9)
Celecoxib Carboxylic Acid: PTGS2 (biochemical pActivity 4.95)
METIAZINIC ACID: PTGS2 (biochemical pActivity 4.98); PTGS1 (biochemical pActivity 5.21)
PD128058: PTGS2 (biochemical pActivity 5.0)
PD180926: PTGS2 (biochemical pActivity 5.0); PTGS1 (biochemical pActivity 6.0)
SALAZOSULFAMIDE: PTGS2 (biochemical pActivity 5.05); PTGS1 (biochemical pActivity 4.5); PHLPP2 (biochemical pActivity 4.12)
PD178939: PTGS2 (biochemical pActivity 5.07); PTGS1 (biochemical pActivity 4.07)
PD181940: PTGS2 (biochemical pActivity 5.1); PTGS1 (biochemical pActivity 8.22)
PD179180: PTGS2 (biochemical pActivity 5.11)
WAY-346082: PTGS2 (biochemical pActivity 5.14)
PD218854: PTGS2 (biochemical pActivity 5.15)
PD180157: PTGS2 (biochemical pActivity 5.16)
PD181718: PTGS2 (biochemical pActivity 5.17)
PD181711: PTGS2 (biochemical pActivity 5.26)
O-Desmethyl indomethacin: PTGS2 (biochemical pActivity 5.3); PTGS1 (biochemical pActivity 4.81); AKR1B1 (biochemical pActivity 5.5)
